miR-504-5p.1 (seed ACCCUGG)
Homo sapiens, TargetScanHuman 8.0

Members: hsa-miR-504-5p.1 GACCCUGGUCUGCACUCUAUC

Method: default predictions from seed matches in 3' UTRs; a lower score predicts stronger repression

Cumulative weighted context++ score -0.4 or lower (7):
TNFSF8, ARIH2, FAM53C, AL354993.1, PCDH1, LRRFIP1, TRA2B

Score from -0.4 to -0.2 (51):
- ANGEL1 (angel homolog 1)
- ARMC8 (armadillo repeat containing 8)
- BAMBI (BMP and activin membrane bound inhibitor)
- BDNF (brain derived neurotrophic factor)
- BICD2 (BICD cargo adaptor 2)
- BNIP2 (BCL2 interacting protein 2)
- CLCF1 (cardiotrophin like cytokine factor 1)
- CNP (2',3'-cyclic nucleotide 3' phosphodiesterase)
- CRLF3 (cytokine receptor like factor 3)
- CYP7B1 (cytochrome P450 family 7 subfamily B member 1)
- DSTN (destrin, actin depolymerizing factor)
- E2F7 (E2F transcription factor 7)
- EDA (ectodysplasin A)
- EIF1AD (eukaryotic translation initiation factor 1A domain containing)
- EIF5A2 (eukaryotic translation initiation factor 5A2)
- EPHA8 (EPH receptor A8)
- ERP29 (endoplasmic reticulum protein 29)
- EYA1 (EYA transcriptional coactivator and phosphatase 1)
- FAM76A (family with sequence similarity 76 member A)
- GPR3 (G protein-coupled receptor 3)
- HOXA3 (homeobox A3)
- KLF7 (KLF transcription factor 7)
- LAMTOR1 (late endosomal/lysosomal adaptor, MAPK and MTOR activator 1)
- LMBR1L (limb development membrane protein 1 like)
- MLLT6 (MLLT6, PHD finger containing)
- MMADHC (metabolism of cobalamin associated D)
- MTF1 (metal regulatory transcription factor 1)
- NR2C2 (nuclear receptor subfamily 2 group C member 2)
- NR4A3 (nuclear receptor subfamily 4 group A member 3)
- NRG1 (neuregulin 1)
- PXMP4 (peroxisomal membrane protein 4)
- RORB (RAR related orphan receptor B)
- RPS9 (ribosomal protein S9)
- SAMD14 (sterile alpha motif domain containing 14)
- SDC1 (syndecan 1)
- SLC41A2 (solute carrier family 41 member 2)
- SLC7A2 (solute carrier family 7 member 2)
- SMIM14 (small integral membrane protein 14)
- SMPD3 (sphingomyelin phosphodiesterase 3)
- SPTY2D1 (SPT2 chromatin protein domain containing 1)
- ST6GALNAC6 (ST6 N-acetylgalactosaminide alpha-2,6-sialyltransferase 6)
- ST8SIA1 (ST8 alpha-N-acetyl-neuraminide alpha-2,8-sialyltransferase 1)
- TULP4 (TUB like protein 4)
- UBR7 (ubiquitin protein ligase E3 component n-recognin 7)
- VANGL2 (VANGL planar cell polarity protein 2)
- VASH1 (vasohibin 1)
- WBP1L (WW domain binding protein 1 like)
- WEE1 (WEE1 G2 checkpoint kinase)
- XYLT1 (xylosyltransferase 1)
- ZBTB43 (zinc finger and BTB domain containing 43)
- ZNF280C (zinc finger protein 280C)

Score weaker than -0.2, or not scored (191):
ACTR1A, ACVRL1, AGO3, ANK3, ANKRD12, ANKRD52, ANXA7, AOC3, AP5M1, ASXL3, ATCAY, ATP8A2, BCL2L11, BCL2L2, BEST1, BLZF1, BYSL, CCDC177, CCDC71L, CCNJ, CCNK, CDK6, CNOT2, CNTFR, CNTN2,
CPNE2, CREB1, CRK, CSRNP3, CYB561D1, DENND4B, DLEC1, DLGAP2, DNMT3A, DOCK3, EFNA5, ELAVL4, EPHA10, ERGIC2, FBRSL1, FBXO28, FBXO42, FIMP1, FIZ1, FKBP4, FLT1, FMNL3, FTO, FZD7, GABRB2,
GATA6, GATAD2A, GCLM, GDF11, GEMIN8, GFPT1, GPC4, GPCPD1, GRAMD1B, GRIN2A, GRIN3A, HCN1, HOOK3, HPCAL4, HSPA12A, HTT, IGF2R, IGLON5, IKZF4, IL16, IPO11, IPO8, ISG20L2, ITGB8, ITPRIP,
JADE2, KCNC3, KCNJ11, KCNK3, KCNMB4, KCTD16, KIAA0930, KIAA1549, KLC2, KLF11, KLHL18, KPNA3, KPNA5, LGALSL, LHFPL4, LIX1L, LOXL2, LRMDA, LUC7L, MAGED2, MAP3K2, MAPKBP1, MBTPS2, METTL16, MICAL2,
MINDY2, MLEC, NAGS, NCOR2, NDST1, NECTIN1, NFIB, NIPBL, NOL6, NOVA2, NR6A1, NRAS, NRF1, NSD1, NSD3, NT5DC1, NUP50, PCDH19, PDCL, PDE7A, PEX19, PGM2L1, PKD1, PLXNA4, POU2F2,
PPP1R11, PREX1, PRKAA2, PRKCA, PTBP2, PTPN4, PTPRF, RAB35, RASL10B, RBFOX2, RCAN2, RGP1, RHOBTB2, RIMS3, RNF180, RNF44, RP11-766F14.2, RPL15, RPRD1A, RRAGC, RUNX1T1, RYBP, SAMD4B, SART1, SCARB2,
SCRT1, SESN3, SETD9, SLC43A2, SLC9A7, SLIT2, SMARCC1, SMG1, SMNDC1, SOHLH1, SOX12, SP7, SPTBN4, ST20-AS1, STARD3, STRN, SUSD6, SYNGAP1, TAOK1, TAX1BP3, TBKBP1, TBX5, THUMPD1, TMEM132B, TMEM167B,
TMEM168, TOGARAM2, TOX, TRIM66, TSC1, UBE2K, WAPL, WASF2, WBP11, WIPF2, WNT9B, XRN1, ZBTB7A, ZDHHC9, ZNF236, ZNF24
